lactate metabolic process (GO:0006089)
Rattus norvegicus, miEAA, GO Annotations indirect mature

microRNAs (3):
rno-miR-433-3p, rno-miR-378a-3p, rno-miR-206-3p
